# MP_LUNG_HEMORRHAGE

Organism: Mus musculus
Source: MSigDB 2026.2.Mm, Mammalian Phenotype Ontology

bleeding within the paired lobed visceral organs of respiration in the pulmonary cavity of the thorax where aeration of the blood normally occurs

Members (52):
- Mmp10 (matrix metallopeptidase 10)
- Thbs1 (thrombospondin 1)
- Git1 (GIT ArfGAP 1)
- Lyz2 (lysozyme 2)
- Plat (plasminogen activator, tissue)
- Col1a1 (collagen, type I, alpha 1)
- Fbn1 (fibrillin 1)
- Ace2 (angiotensin converting enzyme 2)
- Tgfb3 (transforming growth factor, beta 3)
- Hspa5 (heat shock protein family A (Hsp70) member 5)
- Pdgfa (platelet derived growth factor, alpha)
- Wnt7b (WNT family member 7B)
- Ntrk3 (neurotrophic tyrosine kinase, receptor, type 3)
- Gpr4 (G protein-coupled receptor 4)
- Erg (ETS transcription factor)
- Mrtfb (myocardin related transcription factor B)
- Lpcat1 (lysophosphatidylcholine acyltransferase 1)
- Abca3 (ATP-binding cassette, sub-family A member 3)
- Heg1 (heart development protein with EGF-like domains 1)
- Crhr1 (corticotropin releasing hormone receptor 1)
- Adm (adrenomedullin)
- Inpp5d (inositol polyphosphate-5-phosphatase D)
- Nos3 (nitric oxide synthase 3, endothelial cell)
- Foxf1 (forkhead box F1)
- Chd2 (chromodomain helicase DNA binding protein 2)
- Grin1 (glutamate receptor, ionotropic, NMDA1 (zeta 1))
- Hopx (HOP homeobox)
- Man1a2 (mannosidase, alpha, class 1A, member 2)
- Ap3b1 (adaptor-related protein complex 3, beta 1 subunit)
- Atox1 (antioxidant 1 copper chaperone)
- Rbpms (RNA binding protein gene with multiple splicing)
- Prdx6 (peroxiredoxin 6)
- Arpin (actin-related protein 2/3 complex inhibitor)
- Hspg2 (perlecan (heparan sulfate proteoglycan 2))
- Lpar4 (lysophosphatidic acid receptor 4)
- Abca1 (ATP-binding cassette, sub-family A member 1)
- Mmut (methylmalonyl-Coenzyme A mutase)
- Epha3 (Eph receptor A3)
- Ticam1 (TIR domain containing adaptor molecule 1)
- Ntf3 (neurotrophin 3)
- Serpine1 (serine (or cysteine) peptidase inhibitor, clade E, member 1)
- Nfe2l2 (nuclear factor, erythroid derived 2, like 2)
- Lmf1 (lipase maturation factor 1)
- Relb (Relb proto-oncogene, NFKB subunit)
- Alpl (alkaline phosphatase, liver/bone/kidney)
- Psen2 (presenilin 2)
- Timp1 (tissue inhibitor of metalloproteinase 1)
- Slit3 (slit guidance ligand 3)
- Rspo2 (R-spondin 2)
- Ptger4 (prostaglandin E receptor 4 (subtype EP4))
- Aggf1 (angiogenic factor with G patch and FHA domains 1)
- Dpp4 (dipeptidylpeptidase 4)

Exact source: MP:0001182
